Organism: Homo sapiens
Source: HGNC gene groups

Members (4):
HAPLN1, HAPLN3, HAPLN2, HAPLN4

Gene group: Hyaluronan and proteoglycan link protein family (HAPLN)
Hyaluronan and proteoglycan link proteins are a family of extracellular glycoproteins that help stabilize the extracellular matrix (ECM) by linking hyaluronan (HA) to Hyalectan proteoglycans (Lecticans) family members: aggrecan, versican, brevican, and neurocan. References: PMID:12663660.
Identifier: HGNC group 3804
